# fungiform papilla morphogenesis

Organism: Sus scrofa
Source: Gene Ontology annotations
Aspect: biological process
Evidence codes: IEA electronic annotation

The process in which the anatomical structures of the fungiform papilla are generated and organized. The fungiform papilla is a mushroom-shaped papilla of the tongue.

Genes annotated directly (1):
- SIX4 (SIX homeobox 4): involved in, IEA

Identifier: GO:0061197
Parent terms: is a anatomical structure morphogenesis; part of tongue morphogenesis; part of fungiform papilla development
